Takayasu's arteritis
Xenopus laevis, Alliance of Genome Resources disease annotations

A vasculitis that involves inflammation of the aorta that carries blood from the heart to the rest of the body.

Identifier: DOID:2508
Synonyms: aortic arch arteritis; aortitis syndrome; idiopathic aortitis; pulseless disease; Takayasu's disease; Takayasu arteritis
Parent terms: is a Aortic Arch Syndromes; is a Arteritis; is a vascular skin disease
Evidence codes: IEA electronic annotation

Associated genes (7):
- mhc1-uaa.L (major histocompatibility complex, class I, UA alpha chain L homeolog): implicated via orthology, IEA based on HLA-A (Hsa)
- mlx.L (MLX, MAX dimerization protein L homeolog): implicated via orthology, IEA based on MLX (Hsa)
- mlx.S (MLX, MAX dimerization protein S homeolog): implicated via orthology, IEA based on MLX (Hsa)
- mmp3.L (matrix metallopeptidase 3 L homeolog): marker via orthology, IEA based on MMP3 (Hsa)
- mmp9.2.L (matrix metallopeptidase 9 gene 2 L homeolog): marker via orthology, IEA based on MMP9 (Hsa)
- mmp9.2.S (matrix metallopeptidase 9 gene 2 S homeolog): marker via orthology, IEA based on MMP9 (Hsa)
- mmp9.S (matrix metallopeptidase 9 gene 1 S homeolog): marker via orthology, IEA based on MMP9 (Hsa)
